Organism: Homo sapiens
Source: Harmonizome dataset TargetScan Predicted Nonconserved microRNA Targets
Set type: microRNA
Association: target gene-microRNA associations predicted using nonconserved miRNA seed sequences
Measurement: association by computational motif search

Genes (428):
PFKM, ABCD2, NCAM2, PTCRA, RRN3, DDO, GDA, NRSN1, SLC7A11, CD28, REL, ELOVL4, PWWP2A, EPG5, DMAC1, RBM38, CACNA2D3, MMP12, PCNP, SKA3, CNOT7, MTARC2, MBTPS1, ZNF451, ENPP6,
SAMD8, C1QTNF8, IL11RA, FAF2, CNIH3, LINC01205, RASAL1, MGARP, INSIG2, BSDC1, HNRNPDL, CUBN, CACHD1, TRIM39, SCUBE2, PRKCQ, TMLHE, AXIN2, GEMIN8, SLN, MEIS2, CAAP1, ASXL2, RIBC1, SMARCAD1,
ZBTB14, XCL2, ACTR10, KCNS3, OSBPL1A, VSTM2B, LCE6A, LYVE1, RGS18, MCEMP1, SIRPB1, NIBAN1, PPP1R3G, ZNF256, ANGPTL7, EXOSC2, TBX21, GALNT15, IFNL1, ALS2, SOAT2, CD300LB, KLHL28, HLA-F, SNRNP25,
GCC1, MPC2, SMC2, A4GNT, PRRC1, ZNF529, SH2D4B, PRICKLE4, TAFA2, CYP4F11, ZMYND12, ADAMTSL4, SHTN1, TINF2, IL15RA, CTDSP1, SLCO5A1, ERLIN1, DLX2, PTPDC1, HLA-B, ZNF770, UCP3, TACR2, RAD52,
SAA2, MACC1, SMC5, ANKRD13D, APOBEC3F, ISY1, ZNF260, WDCP, CACNA2D4, SLC25A30, HDAC3, NDUFB6, RGSL1, PRXL2A, MSL1, MAB21L1, PRRC2B, NPEPL1, GRWD1, HLA-E, ZNF827, CD274, THRB, NALF1, ZC3H11A,
METTL1, MTNAP1, IRF6, GRM1, ZFP36L1, ZNF662, SPRR2E, ARSD, SMCO1, ADGRL4, PCDHB3, HLA-C, CYRIA, DENND5A, TFAM, CDKL2, PHC3, DDX54, ADAMTS18, SENP1, KLHL27, OLIG2, SRP19, OSR2, KRTAP5-2,
DHX57, IL17RE, SLC27A1, DTL, MKI67, SFRP2, KCNJ14, PCDH18, DLG5, DIPK2B, ADI1, CLDN6, BTN2A2, MEDAG, ESRP1, KRTAP5-11, FLJ44635, RHCG, PLEKHA8, KIAA0825, EAF2, MEGF8, HLA-A, OBSCN, KRTAP5-10,
DRICH1, TP63, VGLL2, CDPF1, HARBI1, HSPG2, CFAP52, TNIK, ADGRG2, ZNF792, SCN4B, MSRB2, JMJD6, CGN, HELLS, VOPP1, CLEC2D, ZNF454, BMX, DEMA1, SPRED2, USP30, IRF2BP2, SLC8A2, EED,
PCSK5, ATRN, EIF4E1B, ERLN, USP13, CSF2RB, KLHL12, SHC1, CRCP, RASSF8, EIF2S2, WDR44, SLC6A15, ADNP2, TMEM182, RHOD, VLDLR, ZNF37A, ZNF574, OCRL, SFR1, KAZN, THSD4, CASP7, P2RY1,
DSTYK, CPED1, ABCA8, SMCHD1, IL12RB2, ZNF195, ZCCHC8, RBBP9, FCGR1A, TXNRD3, RAB31, KHNYN, MYOZ2, RUMY4, IGFBP4, GFER, GOPC, PTPN9, QRSL1, LRAT, PHLPP1, MATN1, FCHSD2, VAV3, RNASEH2C,
FBXO38, ZNF483, IL17A, PPM1G, IGSF11, TIMP3, RUMY1, SULT2A1, RUMY2, ZNF397, ERO1B, SAXO6, F2RL2, IST1, NEK2, ZNF10, SDHD, AOPEP, FLOT1, SCN2B, ANKRD28, GABARAPL2, CNTN1, LRRC42, PSMC2,
ZNF654, SEC62, KIF13B, ZSCAN26, SLC39A9, COX6B2, SLC35B1, JRK, EEIG1, TRA2B, TGFB3, ZNF713, APOBR, CRMP1, PAX5, PTPN11, ZNF436, ATG16L1, KCNH8, SSX2IP, SPINK7, GSK3B, KIF1C, EBF3, NDUFAF4,
ADGRV1, NFXL1, PRRG3, STARD8, TTC17, COL24A1, ABHD14B, HEPHL1, COLGALT1, FAM111A, TCAF1, RETREG1, GPR107, XCL1, TCP10L, SLC22A8, AFAP1L2, TJP1, MAP3K4, DCBLD2, TM4SF1, EAF1, VPS33A, ZNF41, TBCC,
SLC17A4, FOSB, SLC25A12, TNFRSF19, HHLA1, POU2AF1, SMYD1, WDR6, CCDC25, HTR3E, THAP1, TPRG1L, KRTCAP3, ACBD5, CCNI2, RC3H1, PPEF1, SPAG17, DCUN1D1, MYL1, RAP2B, TKTL2, AMACR, SLC35E3, CYB5R5,
SAP30L, TCF19, STEAP2, SIRPB2, MREG, TMEM176A, HNF4G, RETREG2, KMT5B, ARHGAP35, TMEM216, SMIM7, AIF1L, ANK3, CNEP1R1, HSH2D, TOR1AIP2, NLRX1, RAX, FHOD3, GTF2H5, ZSCAN22, DAXX, COA3, BRI3BP,
KIF2A, C20orf203, SRSF9, SPRED1, MTARC1, PSCA, FGL2, WFIKKN2, CD300LG, AP1S3, TESPA1, PKD2, SART3, TMEM213, INKA2, ZFYVE16, MTMR7, MAP3K21, SLC22A17, TRIT1, GLOD5, CDC42SE1, HEATR1, SCYL2, ZNF431,
PACC1, ST8SIA3, ZSWIM6, ECHDC3, IL36B, DIP2C, MEOX1, LRRC27, SFTPA1, WWOX, TMEM268, GPR4, TRIM10, MARVELD3, TCF3, SGCG, CNDP2, GPKOW, MADD, RGPD1, TSPAN3, PACS2, RECQL5, SGIP1, STEAP4,
PRDM2, BOD1L1, ISM1

Gene set: hsa-miR-4264
Link: http://www.targetscan.org/cgi-bin/targetscan/vert_70/targetscan.cgi?mirg=hsa-miR-4264
